KRTAP5-2 (Homo sapiens): relations recorded in curated interaction databases

KRTAP5-2 interacts with ADAMTSL4 (IntAct/BioGRID) [PMID 32296183]; CRCT1 (IntAct/BioGRID) [PMID 32296183]; CREB5 (IntAct/BioGRID) [PMID 32296183]; CRY2 (IntAct/BioGRID) [PMID 32296183]; DHRS1 (IntAct/BioGRID) [PMID 32296183]; DLGAP3 (IntAct/BioGRID) [PMID 32296183]; EMC7 (IntAct/BioGRID) [PMID 32296183]; FAM76B (IntAct/BioGRID) [PMID 32296183]; FUCA2 (IntAct/BioGRID) [PMID 32296183]; HOXA1 (IntAct/BioGRID) [PMID 32296183]; KRTAP10-6 (IntAct/BioGRID) [PMID 32296183]; KRTAP10-7 (IntAct/BioGRID) [PMID 32296183]; KRTAP10-8 (IntAct/BioGRID) [PMID 32296183]; KRTAP2-3 (BioGRID) [PMID 32296183]; KRTAP2-4 (IntAct/BioGRID) [PMID 32296183]; KRTAP4-2 (IntAct/BioGRID) [PMID 32296183]; KRTAP4-5 (IntAct/BioGRID) [PMID 32296183]; KRTAP5-4 (IntAct/BioGRID) [PMID 32296183]; KRTAP5-7 (IntAct/BioGRID) [PMID 32296183]; KRTAP5-9 (IntAct/BioGRID) [PMID 32296183]; KRTAP9-2 (IntAct/BioGRID) [PMID 32296183]; LCE1A (IntAct/BioGRID) [PMID 32296183]; LCE1B (IntAct/BioGRID) [PMID 32296183]; LCE1C (IntAct/BioGRID) [PMID 32296183]; LCE1D (IntAct/BioGRID) [PMID 32296183].
KRTAP5-2 interacts with LCE1E (IntAct/BioGRID) [PMID 32296183]; LCE1F (IntAct/BioGRID) [PMID 32296183]; LCE2B (IntAct/BioGRID) [PMID 32296183]; LCE2C (IntAct/BioGRID) [PMID 32296183]; LCE2D (IntAct/BioGRID) [PMID 32296183]; LCE3A (IntAct/BioGRID) [PMID 32296183]; LCE3B (IntAct/BioGRID) [PMID 32296183]; LCE3C (IntAct/BioGRID) [PMID 32296183]; LCE3E (IntAct/BioGRID) [PMID 32296183]; LCE5A (IntAct/BioGRID) [PMID 32296183]; LELP1 (IntAct/BioGRID) [PMID 32296183]; LMNTD2 (IntAct/BioGRID) [PMID 32296183]; MACO1 (IntAct/BioGRID) [PMID 32296183]; MEOX2 (BioGRID) [PMID 32296183]; MT1B (IntAct/BioGRID) [PMID 32296183]; NUFIP2 (IntAct/BioGRID) [PMID 32296183]; OPCML (IntAct/BioGRID) [PMID 32296183]; SLC13A5 (IntAct/BioGRID) [PMID 32296183]; SMCP (IntAct/BioGRID) [PMID 32296183]; TACSTD2 (IntAct/BioGRID) [PMID 32296183]; UBE2I (BioGRID) [PMID 32296183].